microRNA set: regulation of miRNA metabolic process
Species: Homo sapiens
Database: miEAA, miRPathDB GO Biological process mature

microRNAs (2):
- hsa-miR-663a
- hsa-miR-139-5p
